Organism: Homo sapiens
Source: Enrichr library DepMap CRISPR GeneDependency CellLines 2023
Set type: genes whose CRISPR knockout reduces the fitness of a cancer cell line
Resource: https://depmap.org/

Genes (325):
ABHD11 ACD ADSS2 AHR AIP AKR7A3 AKTIP ALDOC AMBRA1 AMFR ANKRD54 AP1M1 APEH AQP12B AQP7 ARID2 ARPP19 ATMIN ATP1B3 ATP5MC2 ATP5MG ATP6V0E1 BDH2 BMF BORCS8
BRD7 BRI3 BRIP1 BSN C17orf58 C3orf38 CA5A CACNB3 CAD CAMLG CBFB CCDC137 CCDC43 CCND3 CDC42SE1 CDK5RAP3 CDK6 CDKN2AIP CEBPA CEBPE CEP131 CHKA CIAO2A CNOT9 COASY
COG2 COG4 COG7 COPS9 COQ2 COXFA4 CPOX CRYGD CTDNEP1 CTRB2 DDA1 DEPDC1 DHODH DLX5 DLX6 DNAJC30 DPPA2 DPPA5 DRAP1 DROSHA DXO EIF4E2 ELOVL1 EMC1 EMC4
ENSA EP300 EPM2AIP1 FAM185A FAM50A FANCF FANCI FANCL FAR2 FBLIM1 FIS1 FLI1 FOXL2 FOXN4 FPGS FURIN GIGYF1 GJA3 GJC3 GLMN GNG5 GOLGA6L6 GSDMA GSDMB H2AC7
H2AC8 H2BC3 HAPLN2 HES7 HIC2 HLA-C HNRNPR HNRNPUL2 HOXC10 HOXD13 HSD17B12 IFNLR1 IFRD2 IGF2BP2 IMPDH1 IMPDH2 IREB2 IRF2BP2 IRS2 ISYNA1 KAT6A KIAA2013 KMT2A KMT2D KRAS
KRTAP10-1 KRTAP5-1 KRTCAP2 LAMTOR4 LCN10 LCN8 LEO1 LGALS9 LGALS9B LHX4 LLPH LRP8 LRRC37A3 LSM12 LTB4R LTBP2 MAFG MAP1LC3B MARCHF5 MARCHF6 MATK MBNL1 MBTPS2 MEAF6 MED13L
MED19 MED24 MED7 MEN1 MGAT2 MICOS10 MLXIPL MOK MPV17L MRPL24 MTHFD1 MUC20 MXRA7 MYB MYBL2 MYBPHL NAA35 NAMPT NCOA4 NEU2 NFATC2IP NFATC3 NFE2L3 NFKBIE NME2
NMNAT1 NUTM2A OLIG3 OR10C1 OR2G6 OR51M1 OR6C6 ORC3 OVOL1 PAXIP1 PBRM1 PDCD6 PDCL PDS5A PDZD4 PDZK1IP1 PEDS1 PEF1 PFAS PITPNM1 POGZ PON1 POT1 PPP4R3A PRAMEF18
PRDX2 PREX1 PRKACA PRRC2A PSMF1 PSMG1 PSPC1 PTTG1 PYM1 RAB6A RAB7A RAF1 RANBP1 RASA4 RBM12 RBM23 RBM34 RBM5 RBSN RCC1L REV3L RFK RFWD3 RGP1 RHOA
RHOF RILP RNF168 RNF40 ROPN1L RPE65 RPS6KA1 RSAD1 SACK1C SAMD4B SCNM1 SCYL1 SDCBP SDHB SEPHS2 SEPSECS SERINC4 SETD1B SETD2 SETDB1 SFN SGPP1 SH3PXD2A SHOC2 SIGLEC11
SINHCAF SIVA1 SLC25A38 SLC38A2 SLC39A10 SLC3A2 SLC6A9 SLC7A1 SLC7A5 SMARCA4 SMG8 SMIM5 SMS SNRNP48 SOWAHC SPI1 SPMIP6 SPTLC2 SPTSSA SSBP3 SSX5 STAG2 STN1 SUGP2 SYNCRIP
TADA2B TADA3 TAF13 TAF1D TAF6L TAFAZZIN TBL2 TCERG1 TEN1 THOC6 TM2D3 TM7SF2 TMEM164 TMEM44 TMSB10 TMX2 TNFRSF8 TNNT2 TNPO1 TOR2A TOX4 TRAF2 TRIM61 TRIP6 TRNAU1AP
TSC22D2 TSPYL5 TYRO3 UBE2O UBE2Q1 UBE2V1 UBE4B UFM1 UMPS USP32 VOPP1 VPS16 VPS37C WASF2 WDR48 XRCC2 XTBD1 XXYLT1 YPEL1 ZBTB39 ZC3H13 ZDHHC11 ZEB2 ZFX ZMYND8

Gene list: NOMO-1
